# MYO1D

Organism: Homo sapiens
Source: Enrichr library BioPlex 2017
Set type: proteins that physically interact with the named protein or belong to its complex
Resource: http://bioplex.hms.harvard.edu/

Genes (18):
- DNAI2 (dynein axonemal intermediate chain 2)
- NEXN (nexilin F-actin binding protein)
- PEX19 (peroxisomal biogenesis factor 19)
- PPP6R2 (protein phosphatase 6 regulatory subunit 2)
- FBXO40 (F-box protein 40)
- BBS7 (Bardet-Biedl syndrome 7)
- PSMC4 (proteasome 26S subunit, ATPase 4)
- LSP1 (lymphocyte specific protein 1)
- DKK3 (dickkopf Wnt signaling pathway inhibitor 3)
- TOR1AIP2 (torsin 1A interacting protein 2)
- CDH5 (cadherin 5)
- TBC1D9B (TBC1 domain family member 9B)
- ZNRD2 (zinc ribbon domain containing 2)
- HAVCR2 (hepatitis A virus cellular receptor 2)
- UBB (ubiquitin B)
- SCN3B (sodium voltage-gated channel beta subunit 3)
- BTD (biotinidase)
- EID1 (EP300 interacting inhibitor of differentiation 1)
